SVIP (Homo sapiens): relations recorded in curated interaction databases

SVIP interacts with AMFR (BioGRID) [PMID 17872946]; ATP6V1B1 (IntAct/BioGRID) [PMID 26186194, 28514442]; BTBD2 (BioGRID) [PMID 33961781]; CANX (BioGRID) [PMID 17872946]; CPA5 (IntAct/BioGRID) [PMID 28514442]; DERL1 (BioGRID) [PMID 17872946]; DMC1 (IntAct/BioGRID) [PMID 26186194, 28514442]; DUSP22 (IntAct/BioGRID) [PMID 27432908, 28514442]; GJB7 (IntAct/BioGRID) [PMID 28514442]; GOLGA1 (BioGRID) [PMID 17872946]; HOXB5 (IntAct/BioGRID) [PMID 26186194, 28514442]; LAMP1 (BioGRID) [PMID 21909394]; MGST3 (IntAct/BioGRID) [PMID 28514442]; NPLOC4 (BioGRID) [PMID 17872946]; SELENOS (BioGRID) [PMID 17872946]; SLC16A14 (IntAct/BioGRID) [PMID 28514442]; STX7 (BioGRID) [PMID 35271311]; SYVN1 (BioGRID) [PMID 17872946]; TACC3 (BioGRID) [PMID 33961781]; TFRC (BioGRID) [PMID 17872946]; TMEM185A (IntAct/BioGRID) [PMID 26186194, 28514442]; UBXN6 (IntAct/BioGRID) [PMID 32296183]; UFD1 (BioGRID) [PMID 17872946]; VCP (BioGRID) [PMID 17872946, 21909394, 21914798, 24100225, 35271311]; VCPIP1 (IntAct/BioGRID) [PMID 19615732].
SVIP is in a complex with DERL1 (CORUM) [PMID 17872946]; VCP (CORUM) [PMID 17872946].